Organism: Homo sapiens
Source: miEAA, GO Annotations indirect mature

microRNAs (216):
hsa-miR-10a-5p hsa-miR-1224-3p hsa-miR-1224-5p hsa-miR-1229-3p hsa-miR-1233-5p hsa-miR-1234-3p hsa-miR-1249-5p hsa-miR-125a-3p hsa-miR-1260a hsa-miR-1260b hsa-miR-1266-5p hsa-miR-1267 hsa-miR-1273h-5p hsa-miR-1288-5p hsa-miR-129-5p hsa-miR-1295b-3p hsa-miR-1304-3p hsa-miR-1304-5p hsa-miR-130b-5p hsa-miR-132-3p hsa-miR-1321 hsa-miR-149-3p hsa-miR-15a-3p hsa-miR-1827 hsa-miR-185-3p
hsa-miR-18a-3p hsa-miR-1910-3p hsa-miR-1915-3p hsa-miR-193b-3p hsa-miR-199a-5p hsa-miR-19a-3p hsa-miR-19b-3p hsa-miR-203b-3p hsa-miR-211-3p hsa-miR-214-5p hsa-miR-222-3p hsa-miR-24-3p hsa-miR-2467-3p hsa-miR-26a-1-3p hsa-miR-26a-2-3p hsa-miR-30a-5p hsa-miR-30b-3p hsa-miR-30b-5p hsa-miR-30c-5p hsa-miR-30d-5p hsa-miR-30e-5p hsa-miR-3121-3p hsa-miR-3150b-3p hsa-miR-3151-5p hsa-miR-3164
hsa-miR-3178 hsa-miR-3183 hsa-miR-335-5p hsa-miR-33a-3p hsa-miR-340-3p hsa-miR-3612 hsa-miR-3614-5p hsa-miR-3622b-5p hsa-miR-3652 hsa-miR-3664-3p hsa-miR-367-5p hsa-miR-3689a-3p hsa-miR-3689b-3p hsa-miR-3689c hsa-miR-377-5p hsa-miR-378a-5p hsa-miR-383-3p hsa-miR-3915 hsa-miR-3929 hsa-miR-3934-5p hsa-miR-3937 hsa-miR-425-3p hsa-miR-4253 hsa-miR-4257 hsa-miR-4266
hsa-miR-4267 hsa-miR-4270 hsa-miR-4271 hsa-miR-4283 hsa-miR-4284 hsa-miR-431-5p hsa-miR-4326 hsa-miR-4421 hsa-miR-4430 hsa-miR-4433a-3p hsa-miR-4441 hsa-miR-4478 hsa-miR-4486 hsa-miR-4489 hsa-miR-4492 hsa-miR-4498 hsa-miR-4505 hsa-miR-4508 hsa-miR-4510 hsa-miR-4518 hsa-miR-4537 hsa-miR-455-3p hsa-miR-4635 hsa-miR-4643 hsa-miR-4659a-3p
hsa-miR-4659b-3p hsa-miR-466 hsa-miR-4680-5p hsa-miR-4684-5p hsa-miR-4689 hsa-miR-4695-5p hsa-miR-4711-5p hsa-miR-4717-5p hsa-miR-4723-3p hsa-miR-4725-3p hsa-miR-4728-5p hsa-miR-4739 hsa-miR-4747-5p hsa-miR-4753-3p hsa-miR-4756-5p hsa-miR-4757-5p hsa-miR-4762-5p hsa-miR-4768-3p hsa-miR-4779 hsa-miR-4784 hsa-miR-4789-3p hsa-miR-485-5p hsa-miR-5001-5p hsa-miR-5004-5p hsa-miR-506-5p
hsa-miR-510-5p hsa-miR-512-5p hsa-miR-5196-5p hsa-miR-526b-5p hsa-miR-548az-5p hsa-miR-548n hsa-miR-548t-5p hsa-miR-5690 hsa-miR-5699-3p hsa-miR-5701 hsa-miR-5704 hsa-miR-574-5p hsa-miR-578 hsa-miR-5787 hsa-miR-6085 hsa-miR-6086 hsa-miR-6127 hsa-miR-6129 hsa-miR-6130 hsa-miR-6133 hsa-miR-6134 hsa-miR-627-3p hsa-miR-628-5p hsa-miR-640 hsa-miR-6499-3p
hsa-miR-650 hsa-miR-6500-3p hsa-miR-6511a-5p hsa-miR-6514-3p hsa-miR-6515-5p hsa-miR-6516-5p hsa-miR-665 hsa-miR-6731-3p hsa-miR-6744-3p hsa-miR-6746-5p hsa-miR-6754-5p hsa-miR-6764-5p hsa-miR-6769b-3p hsa-miR-6771-3p hsa-miR-6771-5p hsa-miR-6778-5p hsa-miR-6779-5p hsa-miR-6780a-3p hsa-miR-6780a-5p hsa-miR-6780b-5p hsa-miR-6783-5p hsa-miR-6785-5p hsa-miR-6790-3p hsa-miR-6797-5p hsa-miR-6799-5p
hsa-miR-6807-5p hsa-miR-6811-3p hsa-miR-6813-5p hsa-miR-6817-3p hsa-miR-6820-3p hsa-miR-6821-3p hsa-miR-6827-3p hsa-miR-6840-3p hsa-miR-6842-3p hsa-miR-6847-3p hsa-miR-6858-5p hsa-miR-6862-5p hsa-miR-6867-5p hsa-miR-6872-5p hsa-miR-6873-3p hsa-miR-6875-3p hsa-miR-6878-3p hsa-miR-6881-3p hsa-miR-6883-5p hsa-miR-6884-5p hsa-miR-6888-5p hsa-miR-6894-5p hsa-miR-7106-5p hsa-miR-7107-5p hsa-miR-7110-3p
hsa-miR-7111-3p hsa-miR-7154-3p hsa-miR-7158-3p hsa-miR-7160-5p hsa-miR-7162-3p hsa-miR-762 hsa-miR-764 hsa-miR-7854-3p hsa-miR-7855-5p hsa-miR-7977 hsa-miR-8055 hsa-miR-877-5p hsa-miR-892c-5p hsa-miR-92a-2-5p hsa-miR-942-5p hsa-miR-99a-5p

microRNA set: phosphatidylserine biosynthetic process (GO:0006659)
